# mRNA cis splicing, via spliceosome

Organism: Macaca mulatta
Source: Gene Ontology annotations
Aspect: biological process
Evidence codes: IBA biological aspect of ancestor; IEA electronic annotation

The joining together, after removal of an intervening sequence composed of one or more introns, of two segments of the same RNA molecule via spliceosomal catalysis to produce an mRNA composed only of exon sequences that all came from the same primary transcript.

Genes annotated directly (2):
- SDE2 (SDE2 telomere maintenance homolog): involved in, IBA; IEA
- SF3A1 (splicing factor 3a subunit 1): involved in, IEA; IBA

Genes annotated directly: involved in, IEA (9):
- DCPS (decapping enzyme, scavenger)
- PRPF40A (pre-mRNA processing factor 40 homolog A)
- PRPF40B (pre-mRNA processing factor 40 homolog B)
- RBM17 (RNA binding motif protein 17)
- PRP4K (pre-mRNA processing factor kinase PRP4K)
- RBM22 (RNA binding motif protein 22)
- WBP4 (WW domain binding protein 4)
- NCBP2 (nuclear cap binding protein subunit 2)
- NCBP2L (nuclear cap binding protein subunit 2 like)

Genes annotated directly: involved in, IBA (12):
AAR2, BCAS2, CACTIN, CLNS1A, CWC15, CWC22, PRPF4, SART1, SF1, SLU7, SYF2, YJU2

Further genes annotated to more specific terms (5):
SNRPC, PRPF39, PSIP1, SFSWAP, SRSF12

Identifier: GO:0045292
Synonyms: nuclear mRNA cis splicing, via spliceosome
Parent terms: is a mRNA splicing, via spliceosome
Child terms with annotated genes: mRNA 5'-splice site recognition (5)
